Organism: Homo sapiens
Source: Harmonizome dataset DISEASES Text-mining Gene-Disease Association Evidence Scores
Set type: disease
Association: gene-disease associations from automated text-mining of biomedical literature
Measurement: association by text-mining

Genes (49):
AKR1B1, SORD, CCDC102A, NIN, KIAA1671, GALNT16, TENT5D, GABRR1, MIP, RPS6KA2, CAT, CAPN5, RHOB, CRYGS, GPX5, CRYBA1, GPX4, GPX1, SOD2, HAGH, AKR1B10, CAPN10, CDON, CRYBB1, PLD2,
NEDD9, DECR1, PSIP1, CRYAB, GSR, INS, PRDX6, HSPA5, GAN, LAMA3, SMAD2, GLO1, CAPN3, BAX, ATF6, PPARD, DNAH8, G6PD, FADD, MGAM, CAST, PARP1, MYOC, IDO1

Gene list: diabetic cataract
